Organism: Saccharomyces cerevisiae S288C
Source: Saccharomyces Genome Database phenotype annotations

Genes whose perturbation gives this phenotype (1):
- YPR147C (bifunctional triacylglycerol lipase/ester hydrolase): null, classical genetics PMID:29491250

Phenotype: chemical compound accumulation: decreased (elaidic acid)
Parent terms: is a chemical compound accumulation: decreased
